oogenesis
Xenopus laevis, Gene Ontology annotations

The complete process of formation and maturation of an ovum or female gamete from a primordial female germ cell. Examples of this process are found in Mus musculus and Drosophila melanogaster.

Identifier: GO:0048477
Synonyms: ovum development
Parent terms: is a germ cell development; is a female gamete generation
Child terms with annotated genes: oocyte differentiation (13)
Aspect: biological process
Evidence codes: ISS sequence or structural similarity

Genes annotated directly (1):
- hormad1.S (HORMA domain containing 1 S homeolog): acts upstream of or within, ISS

Further genes annotated to more specific terms (13):
dcaf13.L, igf1r.S, pgat.L, pld6.S, plk1.S, spdyc.L, spdyc.S, stk10.S, tdrd5.L, zar1.S, zar1l.L, zar1l.S, zar1l2.S
